# PID_KIT_PATHWAY

Organism: Rattus norvegicus
Source: MSigDB C2, Enrichment Map gene sets
Note: members projected from human orthologs

Genes (48):
Mitf, Kitlg, Tec, Gsk3b, Pik3r1, Map2k2, Grb10, Mapk3, Ptpn11, Crebbp, Matk, Stat5a, Vav1, Cbl, Epo, Raf1, Socs1, Lyn, Mapk8, Stat1, Gab1, Grb2, Stap1, Ptpn6, Pten,
Sh2b2, Dok1, Akt1, Foxo3, Fer, Pik3c2b, Crkl, Sos1, Map2k1, Bad, Ptpro, Epor, Pdpk1, Jak2, Spred2, Shc1, Stat3, Map4k1, Kit, Hras, Bcl2, Grap2, Spred1
